Organism: Homo sapiens
Source: miEAA, miRWalk GO mature

microRNAs (48):
- hsa-let-7b-5p
- hsa-miR-324-3p
- hsa-miR-182-5p
- hsa-miR-320c
- hsa-miR-30c-5p
- hsa-miR-877-5p
- hsa-miR-26a-5p
- hsa-miR-27b-3p
- hsa-miR-296-3p
- hsa-miR-192-5p
- hsa-miR-20b-5p
- hsa-miR-186-5p
- hsa-miR-590-3p
- hsa-miR-18a-3p
- hsa-miR-26b-5p
- hsa-miR-335-5p
- hsa-miR-7-5p
- hsa-miR-125b-5p
- hsa-miR-760
- hsa-miR-149-5p
- hsa-miR-16-5p
- hsa-miR-124-3p
- hsa-miR-130a-3p
- hsa-miR-423-5p
- hsa-let-7a-5p
- hsa-miR-130b-3p
- hsa-miR-23b-3p
- hsa-miR-331-3p
- hsa-miR-1-3p
- hsa-miR-21-3p
- hsa-miR-222-3p
- hsa-miR-24-3p
- hsa-miR-138-5p
- hsa-miR-671-5p
- hsa-miR-98-5p
- hsa-miR-744-5p
- hsa-miR-18a-5p
- hsa-miR-613
- hsa-miR-615-3p
- hsa-miR-1301-3p
- hsa-miR-15b-5p
- hsa-miR-361-5p
- hsa-miR-33a-5p
- hsa-miR-877-3p
- hsa-miR-215-5p
- hsa-miR-30b-5p
- hsa-miR-141-3p
- hsa-miR-224-5p

microRNA set: GO0046965 retinoid x receptor binding
